Organism: Homo sapiens
Source: miEAA, miRBase Seed family mature

microRNAs (1):
hsa-miR-500a-3p

microRNA set: UGCACCU
